incomplete
Homo sapiens, Harmonizome dataset GeneRIF Biological Term Annotations

Set type: biological term
Association: gene-biological term associations from literature-supported statements describing functions of genes
Measurement: association by literature curation

Genes (104):
- ABCG2 (ATP binding cassette subfamily G member 2 (JR blood group))
- ALPL (alkaline phosphatase, biomineralization associated)
- ANXA5 (annexin A5)
- APOBEC3C (apolipoprotein B mRNA editing enzyme catalytic subunit 3C)
- APOBEC3G (apolipoprotein B mRNA editing enzyme catalytic subunit 3G)
- AR (androgen receptor)
- ATP2C1 (ATPase secretory pathway Ca2+ transporting 1)
- B3GLCT (beta 3-glucosyltransferase)
- BMP7 (bone morphogenetic protein 7)
- CACNA1F (calcium voltage-gated channel subunit alpha1 F)
- CCR5 (C-C motif chemokine receptor 5)
- CCS (copper chaperone for superoxide dismutase)
- CD34 (CD34 molecule)
- CDK4 (cyclin dependent kinase 4)
- CDKN1B (cyclin dependent kinase inhibitor 1B)
- CDO1 (cysteine dioxygenase type 1)
- CEACAM1 (CEA cell adhesion molecule 1)
- CFH (complement factor H)
- CHEK1 (checkpoint kinase 1)
- CNGA3 (cyclic nucleotide gated channel subunit alpha 3)
- CNGB3 (cyclic nucleotide gated channel subunit beta 3)
- COL10A1 (collagen type X alpha 1 chain)
- COL11A2 (collagen type XI alpha 2 chain)
- COL1A1 (collagen type I alpha 1 chain)
- CSNK2A1 (casein kinase 2 alpha 1)
- CSNK2A2 (casein kinase 2 alpha 2)
- CTNNB1 (catenin beta 1)
- CTNND1 (catenin delta 1)
- CTSK (cathepsin K)
- CYBB (cytochrome b-245 beta chain)
- CYP2E1 (cytochrome P450 family 2 subfamily E member 1)
- DOK7 (docking protein 7)
- DOT1L (DOT1 like histone lysine methyltransferase)
- DYT13 (dystonia 13, torsion)
- EME1 (essential meiotic structure-specific endonuclease 1)
- F2 (coagulation factor II, thrombin)
- FBLN5 (fibulin 5)
- FBN1 (fibrillin 1)
- FCGR2C (Fc gamma receptor IIc (gene/pseudogene))
- FGF2 (fibroblast growth factor 2)
- FLT3 (fms related receptor tyrosine kinase 3)
- GHRH (growth hormone releasing hormone)
- GJA8 (gap junction protein alpha 8)
- GLRA1 (glycine receptor alpha 1)
- GSTM1 (glutathione S-transferase mu 1)
- GSTP1 (glutathione S-transferase pi 1)
- GSTT1 (glutathione S-transferase theta 1)
- GUCA1B (guanylate cyclase activator 1B)
- HIF1A (hypoxia inducible factor 1 subunit alpha)
- HOGA1 (4-hydroxy-2-oxoglutarate aldolase 1)
- HTT (huntingtin)
- IL12B (interleukin 12B)
- IL1A (interleukin 1 alpha)
- IL1B (interleukin 1 beta)
- IL1RN (interleukin 1 receptor antagonist)
- IL2RA (interleukin 2 receptor subunit alpha)
- ITGB2 (integrin subunit beta 2)
- KCNH2 (potassium voltage-gated channel subfamily H member 2)
- KCNQ1 (potassium voltage-gated channel subfamily Q member 1)
- KIT (KIT proto-oncogene, receptor tyrosine kinase)
- KL (klotho)
- LRRK2 (leucine rich repeat kinase 2)
- MCM9 (minichromosome maintenance 9 homologous recombination repair factor)
- MDM2 (MDM2 proto-oncogene)
- MEFV (MEFV innate immunity regulator, pyrin)
- MUS81 (MUS81 structure-specific endonuclease subunit)
- MYBPC3 (myosin binding protein C3)
- MYH11 (myosin heavy chain 11)
- MYOC (myocilin)
- NFKB1 (nuclear factor kappa B subunit 1)
- NRAS (NRAS proto-oncogene, GTPase)
- PDHA1 (pyruvate dehydrogenase E1 subunit alpha 1)
- PELI1 (pellino E3 ubiquitin protein ligase 1)
- PKD2 (polycystin 2, transient receptor potential cation channel)
- PKP2 (plakophilin 2)
- POU2F1 (POU class 2 homeobox 1)
- PRF1 (perforin 1)
- PRKAR1A (protein kinase cAMP-dependent type I regulatory subunit alpha)
- PRPF8 (pre-mRNA processing factor 8)
- PSEN1 (presenilin 1)
- RBFOX1 (RNA binding fox-1 homolog 1)
- RFT1 (RFT1 glycolipid translocator homolog)
- RYR1 (ryanodine receptor 1)
- SCN5A (sodium voltage-gated channel alpha subunit 5)
- SERPINB7 (serpin family B member 7)
- SLC40A1 (solute carrier family 40 member 1)
- SMARCB1 (SWI/SNF related BAF chromatin remodeling complex subunit B1)
- SNAPC2 (small nuclear RNA activating complex polypeptide 2)
- SOD1 (superoxide dismutase 1)
- SOX3 (SRY-box transcription factor 3)
- SP1 (Sp1 transcription factor)
- TBX5 (T-box transcription factor 5)
- TCF4 (transcription factor 4)
- TG (thyroglobulin)
- TMF1 (TATA element modulatory factor 1)
- TNFRSF1A (TNF receptor superfamily member 1A)
- TNFSF11 (TNF superfamily member 11)
- TP53 (tumor protein p53)
- TP53BP1 (tumor protein p53 binding protein 1)
- TRPC2 (transient receptor potential cation channel subfamily C member 2 (pseudogene))
- TTR (transthyretin)
- VEGFA (vascular endothelial growth factor A)
- YY1 (YY1 transcription factor)
- ZEB1 (zinc finger E-box binding homeobox 1)
